Organism: Homo sapiens
Source: miEAA, miRBase Seed family mature

microRNAs (1):
- hsa-miR-371a-5p

microRNA set: CUCAAAC
